Set: selenocysteine incorporation
Species: Homo sapiens
Database: Harmonizome dataset GO Biological Process Annotations 2025
Description: The incorporation of selenocysteine into a peptide; uses a special tRNA that recognizes the UGA codon as selenocysteine, rather than as a termination codon. Selenocysteine is synthesized from serine before its incorporation; it is not a posttranslational modification of peptidyl-cysteine. (Gene Ontology, GO_0001514)
Link: http://amigo.geneontology.org/amigo/term/GO:0001514
Set type: biological process
Association: gene-biological process associations from curated gene annotations
Measurement: association by literature curation

Genes (7):
DIO2, EEFSEC, SARS1, SECISBP2, SELENOT, SEPSECS, TRNAU1AP
